# KLHL24

Organism: Homo sapiens
Source: miEAA, miRTarBase mature

microRNAs (24):
- hsa-miR-124-3p
- hsa-miR-1305
- hsa-miR-181a-5p
- hsa-miR-181b-5p
- hsa-miR-181c-5p
- hsa-miR-181d-5p
- hsa-miR-183-5p
- hsa-miR-190a-5p
- hsa-miR-190b-5p
- hsa-miR-21-5p
- hsa-miR-26b-5p
- hsa-miR-335-5p
- hsa-miR-3611
- hsa-miR-3674
- hsa-miR-4262
- hsa-miR-4310
- hsa-miR-4428
- hsa-miR-4501
- hsa-miR-4670-3p
- hsa-miR-520d-5p
- hsa-miR-524-5p
- hsa-miR-548g-3p
- hsa-miR-6888-5p
- hsa-miR-7157-5p
